Structure: hypodermis (part 2 of 4)
Species: Caenorhabditis elegans
Database: WormBase anatomy annotations
Description: Epidermal layer.
Identifier: WBbt:0005733
Parent terms: is a Tissue; part of epithelial system
Child terms with annotated genes: anterior hypodermis (1492); rectal epithelium (1566); hook hypodermis (3); tail hypodermis (925); hypodermal cell (2946)
Further genes annotated only to more specific terms: 2107

Genes expressed here, continued:
- nas-9: WBPaper00006525 | enriched, WBPaper00037950; WBPaper00050990; WBPaper00065841
- mml-1: WBPaper00031002
- semo-1: WBPaper00006525; WBPaper00065721
- col-40: WBPaper00053388
- cua-1: WBPaper00003292; WBPaper00050460
- hsp-3: WBPaper00031857; WBPaper00048645
- hsp-4: WBPaper00006525; WBPaper00031857; WBPaper00048645
- mlt-4: WBPaper00050382
- kin-2: WBPaper00049941
- ogdh-1: WBPaper00006525 | uncertain, WBPaper00005281
- sta-2: WBPaper00038424 | enriched, WBPaper00051245; WBPaper00065841
- pah-1: WBPaper00003783 | enriched, WBPaper00037950; WBPaper00065841
- lpin-1: WBPaper00033438
- sulp-7: partial, WBPaper00025075
- cst-1: WBPaper00027662 | enriched, WBPaper00037950
- nas-37: WBPaper00006525; WBPaper00026763 | enriched, WBPaper00037950; WBPaper00050990; WBPaper00065841 | partial, WBPaper00024579
- nhx-5: WBPaper00049870
- tps-1: WBPaper00048468
- lrk-1: WBPaper00029175
- cysl-1: WBPaper00040881; WBPaper00059566
- xpf-1: WBPaper00060873 | enriched, WBPaper00050990
- ins-1: WBPaper00028757
- noah-2: WBPaper00051259 | enriched, WBPaper00037950
- grl-21: WBPaper00006525 | enriched, WBPaper00037950 | partial, WBPaper00028754
- alg-1: WBPaper00006525; WBPaper00040911; WBPaper00065028
- alp-1: WBPaper00026945
- tax-6: WBPaper00005483; WBPaper00024454
- apm-1: WBPaper00006525; WBPaper00037733 | enriched, WBPaper00037950
- sur-7: WBPaper00006388
- far-3: WBPaper00006525; WBPaper00032031 | enriched, WBPaper00037950; WBPaper00061340; WBPaper00065841
- let-418: WBPaper00004491
- mtm-1 (Phosphatidylinositol-3,5-bisphosphate 3-phosphatase mtm-1): WBPaper00035284
- pix-1: WBPaper00045130
- nhx-1: WBPaper00005421
- ptr-4: enriched, WBPaper00037950; WBPaper00050990; WBPaper00061340; 1 more
- hsf-1: WBPaper00040689
- C48E7.1: enriched, WBPaper00037950; WBPaper00051245; WBPaper00061340; 1 more
- lgg-2: WBPaper00036347
- tat-3: WBPaper00031317; WBPaper00032240 | enriched, WBPaper00050990
- nhr-117 (Nuclear Hormone Receptor family): uncertain, WBPaper00042262
- lin-66 (GATA-type domain-containing protein): WBPaper00005480
- gpdh-2: WBPaper00028383
- lin-53: WBPaper00003329
- ZK795.3: WBPaper00025169
- gsa-1: uncertain, WBPaper00002864
- fkb-6: WBPaper00006525; WBPaper00030836
- icd-1: WBPaper00006037
- nhr-28: WBPaper00003754; WBPaper00029055
- lin-36: WBPaper00003632
- Y56A3A.22 (DUF1279 domain-containing protein): WBPaper00061045
- fdgt-1
- vpr-1: WBPaper00040690
- C14B9.3: enriched, WBPaper00037950; WBPaper00050990; WBPaper00061340; 1 more
- mif-2: WBPaper00005003 | enriched, WBPaper00037950
- akt-1: WBPaper00003173; WBPaper00059121
- arx-7: WBPaper00005843
- pigv-1: WBPaper00046712 | enriched, WBPaper00050990
- gck-3: WBPaper00030813
- B0393.5: enriched, WBPaper00037950; WBPaper00050990; WBPaper00061340; 1 more
- rnst-2: WBPaper00055004
- cdc-25.2: WBPaper00050501
- catp-8: WBPaper00061583; WBPaper00062068
- ing-3: WBPaper00032356
- gmap-2 (GM2 Activator Protein family member): enriched, WBPaper00037950; WBPaper00050990; WBPaper00061340; 1 more
- srap-1: WBPaper00042458 | enriched, WBPaper00037950
- col-14: enriched, WBPaper00051245; WBPaper00061340; WBPaper00065841
- C33D9.6: WBPaper00042170
- cpl-1: WBPaper00006525; WBPaper00005099; WBPaper00045278
- glf-1: WBPaper00035194 | enriched, WBPaper00037950; WBPaper00061340
- F10C2.5: WBPaper00062528
- srr-4: WBPaper00053510
- noah-1: WBPaper00051259; WBPaper00065319 | enriched, WBPaper00037950; WBPaper00061340; WBPaper00065841
- bir-1: partial, WBPaper00005345
- dmd-6: WBPaper00042262 | enriched, WBPaper00037950
- wrt-9: enriched, WBPaper00037950; WBPaper00050990; WBPaper00061340; 1 more | partial, WBPaper00028754
- ubq-2: WBPaper00002284
- tag-297: WBPaper00027104 | enriched, WBPaper00037950; WBPaper00061340; WBPaper00065841
- adm-4: WBPaper00062614
- col-58: enriched, WBPaper00037950; WBPaper00050990; WBPaper00061340; 1 more
- mab-5: partial, WBPaper00001639
- igdb-2: WBPaper00005281 | enriched, WBPaper00037950; WBPaper00051245
- Y70G10A.3: WBPaper00005281 | enriched, WBPaper00051245; WBPaper00065841
- aco-1: WBPaper00005281; WBPaper00005703
- srab-13: WBPaper00006525 | uncertain, WBPaper00053510
- K01A2.5: enriched, WBPaper00037950; WBPaper00065841 | partial, WBPaper00028335
- phb-2: WBPaper00035277
- ech-4: WBPaper00038378
- tsp-12: WBPaper00050625 | enriched, WBPaper00037950
- nhr-43: WBPaper00027683; WBPaper00029055 | enriched, WBPaper00065841
- ZC123.1: WBPaper00005281 | enriched, WBPaper00037950; WBPaper00061340
- orai-1 (Protein orai): WBPaper00006525; WBPaper00028994 | enriched, WBPaper00037950; WBPaper00051245
- daf-15 (Raptor N-terminal CASPase-like domain-containing protein): WBPaper00024450
- sqv-4: WBPaper00005541 | enriched, WBPaper00037950
- hmr-1: WBPaper00046634
- pan-1: WBPaper00040470; WBPaper00042412
- hgrs-1: WBPaper00026641
- ifc-2 (IF rod domain-containing protein;Intermediate Filament, C;Intermediate filament protein ifc-2): WBPaper00005492
- acdh-1: WBPaper00048645 | enriched, WBPaper00061340
- Y82E9BR.3: WBPaper00055359
- nipi-4: WBPaper00040946 | enriched, WBPaper00065841
- dmd-7 (DM domain-containing protein): enriched, WBPaper00037950 | partial, WBPaper00029055
- akt-2: WBPaper00003173
- wsp-1: WBPaper00005843 | enriched, WBPaper00051245
- ptps-1 (Putative 6-pyruvoyl tetrahydrobiopterin synthase): partial, WBPaper00046585
- mlt-2: WBPaper00050382 | enriched, WBPaper00037950; WBPaper00050990
- smo-1: WBPaper00006525; WBPaper00024467
- glna-2: WBPaper00006525 | enriched, WBPaper00051245; WBPaper00065841
- itr-1: WBPaper00024544 | enriched, WBPaper00065841
- asna-1: WBPaper00029101
- paxt-1: WBPaper00044759 | enriched, WBPaper00037950
- drag-1: WBPaper00036372
- dbd-13 (DB domain-containing protein): WBPaper00027104 | enriched, WBPaper00037950; WBPaper00065841
- rabi-1: WBPaper00005281; WBPaper00027637
- set-2: WBPaper00032309; WBPaper00054298
- dbt-1: WBPaper00048986
- atg-9: WBPaper00062134
- sem-5: WBPaper00027119 | enriched, WBPaper00037950
- mnr-1: WBPaper00006525; WBPaper00044290; WBPaper00044291
- ins-33: WBPaper00042184 | enriched, WBPaper00037950; WBPaper00065841
- set-1: WBPaper00006525; WBPaper00005352; WBPaper00054298
- amph-1: WBPaper00035466
- ceh-14: WBPaper00042307
- dao-5: WBPaper00045135
- Y43C5A.3: WBPaper00046887 | enriched, WBPaper00037950; WBPaper00065841
- ets-10: WBPaper00056939
- sumv-1: WBPaper00045315
- vps-33.1: WBPaper00050040
- cbp-1: WBPaper00006525; WBPaper00057208
- sphk-1: WBPaper00041106; WBPaper00041824
- fkh-9: WBPaper00042262 | uncertain, WBPaper00042262
- che-14: WBPaper00004384 | enriched, WBPaper00065841
- ced-10: WBPaper00005004
- acs-13: WBPaper00006525; WBPaper00058959
- myrf-1: WBPaper00061377
- rab-6.2: WBPaper00040563 | enriched, WBPaper00037950
- syg-1
- dyn-1 (Dynamin): WBPaper00027659
- vglu-2: WBPaper00058928 | enriched, WBPaper00037950; WBPaper00050990; WBPaper00065841
- cuti-1: WBPaper00033062 | enriched, WBPaper00037950; WBPaper00061340
- col-19: WBPaper00003119; WBPaper00060970 | enriched, WBPaper00037950
- daf-28: WBPaper00005807; WBPaper00050499
- F23H11.5: WBPaper00004823
- nlp-26: WBPaper00004975 | enriched, WBPaper00037950
- bro-1: enriched, WBPaper00037950 | partial, WBPaper00031094
- pals-22: WBPaper00064532 | enriched, WBPaper00037950
- magi-1: WBPaper00032939; WBPaper00037755
- let-502: WBPaper00002726; WBPaper00003517 | enriched, WBPaper00037950
- fmo-4: WBPaper00006525; WBPaper00025133; WBPaper00049392 | enriched, WBPaper00037950; WBPaper00065841
- F55H12.4: WBPaper00032031; WBPaper00034649 | enriched, WBPaper00037950; WBPaper00065841
- lep-2: WBPaper00049156
- jmjd-1.2: WBPaper00050709
- lin-44: enriched, WBPaper00065841 | partial, WBPaper00030926
- ZK637.6: WBPaper00042131
- twk-6: WBPaper00006525; WBPaper00004644 | enriched, WBPaper00050990
- cyk-3: WBPaper00004933
- hel-1 (Spliceosome RNA helicase DDX39B homolog): WBPaper00047131
- grd-14: WBPaper00006525; WBPaper00028754 | enriched, WBPaper00037950; WBPaper00050990
- col-157: enriched, WBPaper00037950; WBPaper00051245; WBPaper00061340; 1 more
- cog-1: WBPaper00056194
- ceh-13 (Homeobox protein ceh-13): WBPaper00005094 | enriched, WBPaper00037950 | partial, WBPaper00003508; WBPaper00032330
- rnf-121: WBPaper00036076 | enriched, WBPaper00037950
- mig-17: WBPaper00029367
- hch-1: WBPaper00002539 | enriched, WBPaper00037950 | uncertain, WBPaper00002539
- ndub-5: WBPaper00005281 | enriched, WBPaper00037950
- gly-12: WBPaper00003352
- vha-8: WBPaper00006525; WBPaper00006007; WBPaper00027625
- let-19: WBPaper00006525; WBPaper00024228
- ptr-6: WBPaper00049182 | enriched, WBPaper00037950; WBPaper00051245; WBPaper00061340; 1 more
- ifa-3: WBPaper00004761 | enriched, WBPaper00037950
- pxf-1: WBPaper00024891
- glb-1: WBPaper00002318
- pdi-2: WBPaper00005422
- eva-1: WBPaper00031043; WBPaper00038444
- F47B8.3: WBPaper00005281; WBPaper00031532 | enriched, WBPaper00037950
- K08B12.1: enriched, WBPaper00050990; WBPaper00061340 | partial, WBPaper00034649
- sma-5: WBPaper00025246
- gsr-1: WBPaper00037973; WBPaper00049591
- pmp-4: WBPaper00006525; WBPaper00059252
- baz-2: WBPaper00003499
- chn-1: WBPaper00024334
- dyf-6: WBPaper00027360
- vig-1: WBPaper00006525; WBPaper00032200
- fip-6 (Fungus-Induced Protein): enriched, WBPaper00037950; WBPaper00050990; WBPaper00061340; 1 more
- Y56A3A.7: WBPaper00036050
- F32D1.11: enriched, WBPaper00037950; WBPaper00050990; WBPaper00061340; 1 more
- egl-44: WBPaper00042262; WBPaper00055360
- abts-3: WBPaper00025075
- tbc-2: WBPaper00034674
- sax-7: WBPaper00004840 | uncertain, WBPaper00044291
- lrp-1: WBPaper00006525 | enriched, WBPaper00037950; WBPaper00051245; WBPaper00065841
- ttr-3: WBPaper00046887 | enriched, WBPaper00037950; WBPaper00061340
- rnf-5: WBPaper00060458
- lin-22: WBPaper00006525; WBPaper00053295
- prx-5: WBPaper00044266 | enriched, WBPaper00037950
- C27F2.7: WBPaper00044381
- F52D10.2 (PID domain-containing protein): WBPaper00006525 | enriched, WBPaper00037950; WBPaper00050990
- rfip-1: WBPaper00048760
- smf-1: WBPaper00035236
- col-99: WBPaper00053867
- nhr-67: WBPaper00035106
- grl-7: WBPaper00006525; WBPaper00028754; WBPaper00058700 | enriched, WBPaper00037950; WBPaper00061340; WBPaper00065841
- pop-1: WBPaper00006440 | enriched, WBPaper00050990
- bli-4: WBPaper00002160
- glt-1: WBPaper00030901
- nhr-25: WBPaper00004329; WBPaper00024419; WBPaper00039986; 1 more
- ant-1.1: WBPaper00033159 | partial, WBPaper00031899
- mup-4: WBPaper00004798 | enriched, WBPaper00037950; WBPaper00061340; WBPaper00065841
- cbs-1: WBPaper00006525; WBPaper00040626
- calu-1: WBPaper00006525; WBPaper00035135; WBPaper00038444; 1 more | enriched, WBPaper00051245
- aho-3: WBPaper00040997
- osm-7 (uncharacterized protein): WBPaper00028499 | enriched, WBPaper00037950; WBPaper00050990; WBPaper00061340; 1 more
- hse-5: WBPaper00006471 | enriched, WBPaper00037950
- eat-6: WBPaper00031996
- pas-5: WBPaper00040206
- wip-1: WBPaper00027006
- vab-9: WBPaper00005969 | enriched, WBPaper00037950
- clc-2: WBPaper00005946
- hsp-16.1: WBPaper00001497
- kgb-1: WBPaper00055168; WBPaper00055423
- sup-17 (Disintegrin and metalloproteinase domain-containing protein 10 homolog): WBPaper00050625
- lgg-1: WBPaper00006070; WBPaper00056905
- mig-15: WBPaper00005218; WBPaper00032247
- cyp-13A8: WBPaper00059895
- clh-6: WBPaper00004423; WBPaper00065267
- cal-2 (EF-hand domain-containing protein): WBPaper00061878
- madd-2: WBPaper00036484; WBPaper00036485
- alh-4: WBPaper00061653
- sma-10: WBPaper00006525; WBPaper00040470; WBPaper00041915
- B0454.5 (uncharacterized protein): WBPaper00046887 | enriched, WBPaper00037950; WBPaper00065841
- cebp-1: WBPaper00050514
- nhx-9: enriched, WBPaper00037950; WBPaper00051245; WBPaper00061340
- npax-2: WBPaper00029055 | enriched, WBPaper00037950
- grd-3: WBPaper00003717 | enriched, WBPaper00037950
- nhr-178: WBPaper00036254
- eat-20: WBPaper00003907
- sago-1: WBPaper00065028
- grl-17: WBPaper00006525 | partial, WBPaper00028754
- sulp-1: WBPaper00025075
- cah-5: WBPaper00040634
- dmd-9: partial, WBPaper00029055
- ins-3 (putative insulin-like peptide beta-type 3): WBPaper00004623
- hst-2 (Heparan sulfate 2-O-sulfotransferase hst-2): WBPaper00006471; WBPaper00024916
- unc-42: WBPaper00003555
- unc-108: WBPaper00006525; WBPaper00031498; WBPaper00031829 | partial, WBPaper00031470
- evl-20: partial, WBPaper00005256
- nhr-86: WBPaper00036254
- suro-1 (Putative carboxypeptidase suro-1): enriched, WBPaper00037950; WBPaper00061340; WBPaper00065841 | partial, WBPaper00037824
- ubq-1: WBPaper00001535
- smk-1: partial, WBPaper00027157
- sydn-1: WBPaper00050654
- col-41: WBPaper00046492 | enriched, WBPaper00065841
- lon-1 (Protein lon-1;SCP domain-containing protein): WBPaper00005152; WBPaper00005325 | enriched, WBPaper00037950; WBPaper00065841
- vps-35: WBPaper00027192
- sre-21: WBPaper00053510
- cpi-2: WBPaper00027761
- pck-2: WBPaper00059520; WBPaper00060127
- ola-1: WBPaper00006525; WBPaper00038444 | enriched, WBPaper00037950
- F44A2.3: WBPaper00030985 | enriched, WBPaper00050990; WBPaper00065841
- eea-1: WBPaper00005216
- col-104 (Nematode cuticle collagen N-terminal domain-containing protein): enriched, WBPaper00037950; WBPaper00051245; WBPaper00061340; 1 more
- egl-15: WBPaper00005281; WBPaper00013448; WBPaper00024207; 1 more | enriched, WBPaper00037950
- atf-8: WBPaper00006525; WBPaper00029055 | enriched, WBPaper00037950; WBPaper00050990
- daf-4: WBPaper00004282; WBPaper00059222
- R03H10.2 (uncharacterized protein): enriched, WBPaper00050990; WBPaper00051245
- egl-20: enriched, WBPaper00065841 | partial, WBPaper00027140; WBPaper00028436 | uncertain, WBPaper00027140
- sdha-1: WBPaper00006525; WBPaper00059520
- ttc-17: WBPaper00061536
- hsp-60: WBPaper00050899
- tsp-14: WBPaper00059222 | enriched, WBPaper00037950
- eps-8: WBPaper00006525; WBPaper00032244
- ttm-1: WBPaper00042445
- arx-1: WBPaper00005843
- magu-2: WBPaper00059621
- asps-1: WBPaper00005281 | uncertain, WBPaper00005281
- ant-1.2: uncertain, WBPaper00031899
- plst-1: WBPaper00051087
- gcy-28: WBPaper00027174; WBPaper00032215
- nhr-49: WBPaper00046079; WBPaper00061653
- pals-25: WBPaper00064532 | enriched, WBPaper00037950
- exc-4: WBPaper00006263; WBPaper00027655 | enriched, WBPaper00037950
- zipt-7.1: WBPaper00025129
- ipla-1: WBPaper00006525; WBPaper00031898
- sra-13: WBPaper00006525; WBPaper00005965
- elt-3: WBPaper00041419; WBPaper00032062; WBPaper00037946; 1 more | enriched, WBPaper00065841
- mafr-1 (Repressor of RNA polymerase III transcription MAF1): WBPaper00046188
- mom-5: WBPaper00024672
- mca-2: WBPaper00029172
- tatn-1: WBPaper00006525; WBPaper00031468; WBPaper00044656 | enriched, WBPaper00065841
- eaf-1: WBPaper00040146
- T14B1.1: WBPaper00002319
- dpy-5: WBPaper00027361 | enriched, WBPaper00037950; WBPaper00065841
- vab-7: WBPaper00002462
- smn-1: WBPaper00003775
- bcl-7: WBPaper00046304 | enriched, WBPaper00037950
- mdl-1: WBPaper00003190; WBPaper00048645 | partial, WBPaper00029055
- gly-11: WBPaper00044287 | enriched, WBPaper00050990
- let-767 (Very-long-chain 3-oxooacyl-coA reductase let-767): WBPaper00031657; WBPaper00066679
- ins-4: WBPaper00042184; WBPaper00062015
- pes-7: WBPaper00006525; WBPaper00059357
- ina-1: WBPaper00057276
- nas-11: WBPaper00006525 | enriched, WBPaper00037950; WBPaper00050990; WBPaper00065841
- plag-15: WBPaper00061595
- pitr-1: WBPaper00049853
- ccdc-55: WBPaper00040713
- abts-1: WBPaper00006525; WBPaper00025075
- ncr-1 (NPC intracellular cholesterol transporter 1 homolog 1): WBPaper00024550
- daf-2: WBPaper00040492; WBPaper00059335; WBPaper00064632
- dnj-27: WBPaper00042360
- sma-6: WBPaper00041590
- eak-7: WBPaper00036472
- mir-87: WBPaper00036050
- lin-29 (C2H2-type domain-containing protein;Zinc finger transcription factor lin-29): WBPaper00049810; WBPaper00059516
- let-23: WBPaper00038525
- maph-1.1: WBPaper00049959
- mxl-2: WBPaper00031002 | enriched, WBPaper00037950
- mig-13: WBPaper00030839
- chd-3: WBPaper00004491 | partial, WBPaper00004491
- trap-2 (Translocon-associated protein subunit beta): WBPaper00048645
- lbp-5: WBPaper00039781
- aak-2: WBPaper00032396; WBPaper00041788; WBPaper00064979
- nmad-1: WBPaper00006525; WBPaper00041915
- bli-1: WBPaper00065319 | enriched, WBPaper00050990; WBPaper00065841
- ceh-38: WBPaper00003098
- rhy-1: WBPaper00028496 | enriched, WBPaper00037950; WBPaper00065841
- unc-16: WBPaper00005014
- swt-3: WBPaper00006525; WBPaper00036040 | enriched, WBPaper00037950; WBPaper00065841
- pxn-2 (Peroxidasin homolog pxn-2): WBPaper00037647 | enriched, WBPaper00050990
- fln-2: WBPaper00039984; WBPaper00064078
- best-14: enriched, WBPaper00037950; WBPaper00051245; WBPaper00061340; 1 more
- snap-29: WBPaper00038394
- vps-18: WBPaper00032272
- C25E10.12: WBPaper00006525 | enriched, WBPaper00037950; WBPaper00065841
- lon-2: WBPaper00046364
- phy-2: WBPaper00005422; WBPaper00026596 | enriched, WBPaper00037950; WBPaper00065841
- C18D11.1: enriched, WBPaper00037950; WBPaper00050990; WBPaper00061340; 1 more
- dpy-31: WBPaper00024637 | enriched, WBPaper00065841
- sax-1: WBPaper00004340
- F46F2.3: WBPaper00003859 | enriched, WBPaper00037950; WBPaper00065841
- trxr-1: WBPaper00037973
- mir-71: WBPaper00036050; WBPaper00040961; WBPaper00048645
- let-70: WBPaper00002501
- act-2: WBPaper00027028
- eri-6: WBPaper00032178 | enriched, WBPaper00050990
- tbx-8: partial, WBPaper00024194
- cnnm-1: WBPaper00050045
- pals-2: WBPaper00053300
- nhr-85: WBPaper00006412
- twk-1: WBPaper00004644; WBPaper00038444 | enriched, WBPaper00037950; WBPaper00065841
- sec-23: WBPaper00006236
- ZK643.2: WBPaper00002318
- ngat-1: WBPaper00005281; WBPaper00052947
- ucp-4: WBPaper00050158
- strm-1: WBPaper00034639 | enriched, WBPaper00037950
- F01D4.5: WBPaper00056718
- clc-6: WBPaper00024994 | enriched, WBPaper00037950; WBPaper00051245
- pst-1: uncertain, WBPaper00036358
- zyg-8: WBPaper00041513
- mua-6: WBPaper00005492; WBPaper00006210 | enriched, WBPaper00037950; WBPaper00050990; WBPaper00051245; 1 more
- mir-80: WBPaper00044166
- scav-3: WBPaper00050406
- bcc-1: WBPaper00042458 | enriched, WBPaper00037950; WBPaper00051245
- snx-1: WBPaper00035216; WBPaper00035888
- vab-19: WBPaper00006290
- ceh-88: WBPaper00006525; WBPaper00005281
- ari-1.1: WBPaper00027075
- vps-45: WBPaper00029049
- ham-2: WBPaper00003422
- acn-1 (Inactive angiotensin-converting enzyme-related protein): WBPaper00026763 | enriched, WBPaper00037950; WBPaper00061340; WBPaper00065841
- csnk-1: WBPaper00065304
- pat-2: WBPaper00041117
- aqp-2 (Aquaporin-9): WBPaper00029039
- nhr-69: WBPaper00006412; WBPaper00040812
- acs-22: WBPaper00035868
- nanp-1 (Phosphoglycolate phosphatase): WBPaper00025141; WBPaper00030839
- ten-1: partial, WBPaper00025239; WBPaper00036313
- hsp-16.48: WBPaper00001497
- nhr-68: WBPaper00005281; WBPaper00029055
- frk-1: WBPaper00048523
- mau-8: WBPaper00027195
- vps-32.1: WBPaper00006525; WBPaper00033139
- zig-10: WBPaper00049101
- cima-1: WBPaper00043941
- mec-5: WBPaper00002379
- tlk-1 (Protein kinase domain-containing protein;Serine/threonine-protein kinase tousled-like 1): WBPaper00006525; WBPaper00056024
- jud-4: WBPaper00031371 | enriched, WBPaper00037950
- gbas-1: WBPaper00006194
- wrt-6: enriched, WBPaper00037950; WBPaper00065841 | partial, WBPaper00003717
- rin-1: WBPaper00043985
- ttr-8: WBPaper00006525 | enriched, WBPaper00037950; WBPaper00065841
- ifc-1: WBPaper00024590
- nab-1: WBPaper00028874
- rol-6: WBPaper00065319 | enriched, WBPaper00037950; WBPaper00065841 | partial, WBPaper00026926
- mce-1: WBPaper00025019 | enriched, WBPaper00037950
- srab-10: WBPaper00053510
- sox-2 (HMG box domain-containing protein;Transcription factor sox-2): WBPaper00006525; WBPaper00042262
- lgc-43: enriched, WBPaper00037950; WBPaper00050990; WBPaper00061340; 1 more
- ftn-2: WBPaper00024456 | enriched, WBPaper00037950
- dpy-7: WBPaper00005422; WBPaper00005815 | enriched, WBPaper00037950; WBPaper00051245; WBPaper00061340
- R07E5.4: WBPaper00006525 | enriched, WBPaper00050990; WBPaper00065841
- fasn-1 (Fatty acid synthase): WBPaper00060047 | enriched, WBPaper00065841
- H10E21.4: enriched, WBPaper00037950; WBPaper00050990; WBPaper00061340; 1 more
- tbx-9: WBPaper00006477 | partial, WBPaper00024194
- set-17: WBPaper00005281; WBPaper00054298
- nlp-27: WBPaper00004975 | enriched, WBPaper00065841
- ifb-1: WBPaper00006525; WBPaper00006137 | enriched, WBPaper00037950; WBPaper00065841
- nas-6: WBPaper00066305 | enriched, WBPaper00050990
- gap-3: WBPaper00032198
- picd-1: WBPaper00064284
- mab-7: WBPaper00031131 | enriched, WBPaper00037950; WBPaper00061340; WBPaper00065841
- obr-3: WBPaper00004823
- hpx-2: WBPaper00056090
- bath-38: WBPaper00005281 | enriched, WBPaper00037950
- gpdh-1: WBPaper00028383
- snf-12: WBPaper00038424 | enriched, WBPaper00050990
- srh-76: uncertain, WBPaper00053510
- dpy-11 (Thioredoxin-related transmembrane protein 1): WBPaper00006525; WBPaper00050747 | enriched, WBPaper00037950 | partial, WBPaper00005177
- cpt-6: WBPaper00031914; WBPaper00031915 | enriched, WBPaper00050990; WBPaper00051245
